petal development
Arabidopsis thaliana, Gene Ontology annotations

The process whose specific outcome is the progression of the petal over time, from its formation to the mature structure.

Identifier: GO:0048441
Parent terms: is a floral organ development; is a phyllome development; part of corolla development
Child terms with annotated genes: petal morphogenesis (10)
Aspect: biological process
Evidence codes: IGI genetic interaction; IMP mutant phenotype

Genes annotated directly (13):
- AP3 (K-box region and MADS-box transcription factor family protein): involved in, IMP PMID:1346756
- ARF10 (auxin response factor 10): acts upstream of or within, IMP PMID:17672844
- AS2 (Lateral organ boundaries (LOB) domain family protein): acts upstream of or within, IGI with ASL1 PMID:15821980
- ASL1 (ASYMMETRIC LEAVES 2-like 1): acts upstream of or within, IGI with AS2 PMID:15821980
- AT2G22370 (mediator of RNA polymerase II transcription subunit): acts upstream of or within, IGI with AG PMID:23326539
- AT4G16850 (uncharacterized protein): acts upstream of or within, IMP PMID:33092536
- CYP90D1 (cytochrome P450, family 90, subfamily D, polypeptide 1): acts upstream of or within, IGI with ROT3 PMID:17138693
- FOP1 (O-acyltransferase (WSD1-like) family protein): involved in, IMP PMID:27135508
- LSH3 (LIGHT-DEPENDENT SHORT HYPOCOTYLS-like protein (DUF640)): involved in, IMP PMID:21245300
- PTL (Duplicated homeodomain-like superfamily protein): acts upstream of or within, IMP PMID:10572040; IGI with MIR164c PMID:22507233
- RBE (C2H2 and C2HC zinc fingers superfamily protein): acts upstream of or within, IMP PMID:14681191
- ROXY1 (Thioredoxin superfamily protein): acts upstream of or within, IMP PMID:15728668
- SEP4 (K-box region and MADS-box transcription factor family protein): acts upstream of or within, IMP PMID:15530395

Further genes annotated to more specific terms (7):
- AT4G18570 (Tetratricopeptide repeat (TPR)-like superfamily protein)
- BPEp (transcription factor BIG PETAL P (BPE))
- PAPS1 (poly(A) polymerase 1)
- PFS2 (Homeodomain-like superfamily protein)
- RAC3 (RAC-like 3)
- ROP2 (RHO-related protein from plants 2)
- SPK1 (guanyl-nucleotide exchange factors;GTPase binding;GTP binding protein)
